Microphthalmia cataract
Homo sapiens, Enrichr library Rare Diseases AutoRIF ARCHS4 Predictions

Set type: genes associated with a disease
Resource: https://amp.pharm.mssm.edu/geneshot/

Genes (200):
MYORG, PTPN21, CERS2, ORM2, HDLBP, SPSB1, ITGB5, ACSM5, AMBP, SELENON, YAP1, CTNND1, APOH, ACSM2A, ACVR1B, ATN1, TM9SF3, HUWE1, LRP5, TEAD1, CTNNA1, PLCG1, ADIPOR2, ABCB4, LAMB2,
NPC1, BPNT2, SERPINF2, CANX, SLC12A4, KCTD3, TMEM63B, POR, SPAG9, AGT, ACSS3, MST1, SEC16B, ANGPTL3, DYNC1H1, GTF2I, DST, SERPINF1, SAMD4A, ZNF664, KIF1C, DOCK1, NEO1, OSBP, GJB1,
UBR4, CPB2, SERPINA5, KIF1B, TRIP12, FNDC3B, EHHADH, NCKAP1, A1CF, ANKRD52, CDC42BPB, PTPN11, SERPINC1, SH3PXD2B, GBF1, SLC39A7, BAG6, ATRN, BRPF3, APP, HTT, SPTAN1, AFF4, LRP1, ABL1,
SEC23A, FKBP10, PRRC2B, TIMP2, HPR, TF, MTCL2, MTOR, FMNL2, MPDZ, PROS1, SASH1, GPT2, TJP2, SEMA4G, VAV2, LGR4, ADCY6, NAV2, CPEB2, PLXNB2, SORT1, CEMIP2, FUBP3, GTF3C1,
WDFY3, SUPT6H, MYO1B, ARHGAP35, RRBP1, OBSL1, TAOK2, PLXNB1, C5, GLUD1, SNX33, DDB1, NECTIN2, BAAT, AFDN, MEGF8, LSS, FTCD, CD276, SERPINA4, KIF13A, ALDH4A1, RAD23B, RALGAPB, GPR107,
PTMS, CHPF, ENTPD5, SH3BP4, ARHGEF10L, CAMSAP2, DAB2IP, DAG1, NFE2L1, PXDC1, PTPRK, MAST2, ZSWIM8, EPHX1, SLC2A2, NOMO1, MACF1, ZCCHC14, APOC4-APOC2, SERPIND1, VTN, SEC16A, PAH, EPB41L2, CTIF,
PANK3, ATP2A2, SDC2, BMPR2, PTPRM, TSKU, TRIO, FAM168B, PROC, MICAL3, SLC4A2, MAP4, ANG, LAMP1, ZFYVE9, LAMB1, MAP4K4, UGT2B7, TJP1, ANO6, C4A, TTYH3, LAMC1, ITIH3, P4HB,
SLC39A14, PTPRS, CLTC, BCAR1, MAT1A, SPTBN1, EXOC6B, HECTD1, ARHGEF12, ARHGAP21, ALB, ZNF704, DVL3, ZC3H7B, NOMO2, SLC38A3, NDST1, SCARB2, ARHGEF11, CNOT12, CYP2C9, UBFD1, GATM, SMG5, SLC22A1
